Organism: Arabidopsis thaliana
Source: UniBind robust binding sites
Method: ChIP-seq peaks with a well-placed motif match, within 1000 bases of a transcription start site

Genes with a site, most supported first (2726):
KNATM, AT1G21670, AT1G05863, ASB1, AT2G19460, SHP2, AGL20, AT3G10040, AP3, AGL18, CBF2, ATH1, AT4G09415, AT4G09445, AGL15, AT5G58900, AT5G09825, AT5G09835, AT1G03987, AT1G04407, AT1G05710, AT1G10740, AT1G10745, AT1G13410, AT1G05073,
AT1G19835, AT1G22460, KAN2, NAC014, AT1G48330, AT1G56555, A/N-InvA, TADA, AT1G69030, AT1G09337, AT1G72700, AT1G73390, MYB95, AT2G01913, SEP4, GRP2B, RPT2, ABS2, AT2G36090, ABI5, AT2G36600, AT2G08870, AtIPCS2, AT2G41820, HAM1,
AT2G46420, KCS13, LSH2, AT3G10015, AT3G13898, AT3G03075, AT3G03705, AT3G03805, AT3G04325, CLE27, CXE12, MIR166b, XTH9, AT4G04630, SVR7, AT4G06400, UMAMIT8, CBF1, RS40, RIC7, AT4G28570, AT4G08205, AT4G29700, AT4G34790, GRF2,
BZS1, VTE5, APT5, AT5G13225, AT5G21280, RUP2, CYP714A1, ZFP3, LSH1, AT5G28491, TSBtype2, AT5G41380, CYP706A3, AT5G07845, AT5G07955, AT5G55180, FOLK, AT5G59540, AT5G63375, MIR166g, AT5G66720, HEC1, SPL8, ATDUF1, DBE1,
MYB13, TGA9, PHYA, BCAT-2, AT1G12380, RAV1, AT1G14580, AT1G05103, AT1G21835, AT1G05807, AT1G05813, AT1G05947, AT1G05953, AT1G06157, AT1G30320, ABCC1, BRX, AT1G32337, MIR157d, ICK5, AT1G07583, ABF1, FBH3, AT1G62870, AT1G67855,
AT1G67856, AT1G08997, AT1G68580, AT1G74510, AT1G75060, AT1G75070, AT2G22530, WRKY15, AT2G25482, TAS1A, AT2G27402, AT2G08355, GRF3, MIR390a, ATG18C, AT2G09240, SSL2, AT2G09355, AT2G09360, AT2G42365, PIF4, AT2G44120, PIP1B, AT3G01075, AT3G02120,
AT3G01095, TMAC2, PAL4, AT3G10990, AT3G11000, HAC5, AT3G02995, SWEET2, AT3G14870, AT3G03335, PAP1, ECT6, AT3G03645, AT3G03655, AT3G03825, AT3G19680, CCB1, AT3G51670, AT3G54210, SCR, AT3G57800, AT3G60510, AT3G61898, CPL3, AT4G02480,
AT4G14900, AT4G15620, AT4G21870, AT4G21880, SRF8, AT4G22860, TAP38, AT4G30350, BCA5, AT4G34800, AT4G35240, AT4G35840, ALDH3F1, AT4G36970, PLC1, AT5G00805, AT5G06130, AT5G01245, ST2A, EMS1, AT5G01385, BON2, AT5G07620, E13L3, AT5G14230,
COL1, AT5G15853, AT5G17760, WOX12, AT5G21940, TT16, AT5G04025, AN3, AT5G05895, SPL2, U6.29, WRKY8, AT5G46730, AT5G06880, NHX3, HA3, AT5G60400, UVR8, AT5G09695, IDD1, AT5G67411, AT1G01320, AT1G01335, AT1G03010, AT1G03040,
AT1G03050, AT1G03165, AT1G04173, AT1G03180, AT1G03230, AT1G03590, PSB27, AT1G03730, FLA9, AT1G04253, AT1G04320, CRY2, AT1G04430, TPR4, AT1G04540, AT1G04780, MAPKKK18, AT1G05410, SDE3, chr31, AT1G05950, AT1G06360, AT1G04453, TPS7, AT1G06790,
AT1G07040, LSH6, HAI2, AT1G04597, APK1A, LIG1, AT1G08210, THA1, SRC2, AT1G09600, iPGAM1, AT1G09812, SK41, XBCP3, AT1G09980, AT1G10120, XTH33, AT1G10585, AT1G04813, AT1G10657, AT1G11550, AT1G11560, AT1G12510, AT1G04987, CYP71B2,
CYP71B7, AT1G14260, AT1G05107, AT1G14600, MAP70-4, AT1G14890, AT1G05153, AT1G15120, GA3OX1, AT1G05183, AT1G15757, TLP8, AT1G16080, WAKL4, AT1G05297, ICR1, LOX3, AT1G05373, AT1G05377, EPR1, BEE1, IQD30, CDPK1, AT1G19330, MP,
APS2, AT1G19930, AT1G20540, AT1G20890, AT1G05727, AT1G22180, AT1G05737, PAPP2C, UGT85A1, AT1G22540, AT1G22810, AT1G22830, AT1G23390, AT1G23710, AT1G23970, AT1G23985, SEP3, AT1G24530, CLE43, AT1G05963, BBX15, AT1G26100, PERK10, MYB117, AT1G26790,
KDR, AT1G27190, AT1G27330, AT1G27350, LTPG1, BBX13, AT1G28060, AT1G28135, ERF12, AT1G28570, NUDX15, AT1G29000, PUB17, COR314-TM2, AT1G30080, AT1G30600, EMB2279, AT1G06403, LBD4, AT1G06527, AT1G06607, AT1G33170, AT1G33270, AT1G33415, AT1G33420,
AT1G44830, RD21A, AT1G07323, RBP47C, AT1G47530, AT1G07467, BBX17, AT1G49230, AT1G49500, AT1G07573, CXE5, AT1G07587, MIR5636, TAS1B, SCL3, AT1G07653, AT1G50570, AT1G51130, AT1G07843, NAC019, SPA4, AT1G53340, AT1G53345, AT1G55475, AT1G55690,
AT1G56230, AT1G08237, BGLU6, NIK3, FBS1, AT1G61780, AT1G61790, BGLU45, ACO2, AT1G62421, AT1G63820, AT1G63830, AT1G08653, AT1G64140, AT1G64618, AT1G64710, TUA1, AT1G64760, PnsB2, AT1G65830, AT1G08817, ABO3, AT1G66940, AT1G67050, LOX6,
AT1G08953, AT1G67720, KCR1, TEL2, IDD14, AT1G68400, JAG, BBX14, AT1G09043, AT1G09047, AT1G69420, AT1G09197, AT1G70780, CLE17, RLP11, AT1G09263, AT1G71866, AT1G09277, AT1G09283, AT1G09293, AT1G72410, AT1G72430, AT1G72500, AT1G09327, AT1G72600,
AT1G09343, AT1G72920, SUS6, AT1G73380, MIR159a, AT1G73920, AT1G74330, AT1G74910, FAB1, AT1G75000, BLH11, UBC16, AT1G75530, TUB1, AT1G09577, CLV1, AT1G76660, AT1G09733, NAC032, UNE2, PUM7, MSL6, TBL42, AT1G78850, AT1G78995,
MST1, NRAMP1, AT2G01008, MIR5642b, AT2G02060, AT2G03280, AT2G03290, AT2G03965, GRP-3, AT2G06365, AT2G15760, AT2G06635, AT2G16580, HMG2, PPa2, AT2G18240, HBI1, TET2, AT2G07375, AT2G07385, AT2G07445, SEP2, AT2G21980, AT2G07525, AT2G07535,
AT2G07545, AT2G22280, RABH1d, SVP, AT2G22820, AT2G07850, AT2G22905, NAGS1, SNG1, AT2G07975, AT2G07985, AT2G24700, AT2G24800, AT2G24810, RR12, AT2G25460, PYL2, AT2G26110, AT2G26160, CYP711A1, GP ALPHA 1, BAS1, AT2G26730, AT2G27060, AT2G27090,
SE, BLH8, CPN60A, AT2G08215, AT2G28130, AT2G08260, CNGC15, AT2G28320, AT2G29290, AT2G30480, AT2G30600, AT2G30890, AT2G08425, AT2G30960, ASP1, AT2G30990, GUN1, SOBIR1, AT2G33170, AT2G33350, AT2G08590, BUBR1, GALS1, AT2G08620, AT2G08625,
AT2G33780, AT2G33830, HB-3, AT2G34510, FAH1, AT2G35850, BLH1, AT2G36200, AT2G36210, AT2G36350, UGT73C1, ABCB1, AT2G36970, AT2G37100, ZAT11, AT2G37950, AT2G08920, AT2G08945, AT2G08950, AT2G38370, AT2G38465, WRKY33, HTA8, AT2G38820, AT2G09010,
MIR160a, AT2G09050, ABCB6, AT2G39865, AT2G09090, LHCB4.3, CZF1, KT2, RR16, AT2G09215, EEL, ORS1, AT2G41231, AT2G41550, ACA4, AT2G09285, TFIIB, AT2G09295, AT2G42110, AT2G09370, AT2G42330, AT2G09395, AT2G42690, AT2G42700, AT2G42885,
AT2G09445, AT2G43700, UGT74F2, UGT74F1, AT2G44210, AT2G09535, AT2G44660, AT2G09545, AT2G44800, AT2G44798, ASG3, GATA2, AT2G45135, GAE4, AT2G45460, AT2G45590, SAP18, AT2G45685, TCP9, CYP86A8, AT2G46100, AT2G09715, AT2G09725, ROPGAP3, NF-YB5,
AT3G01490, AT3G01055, AT3G01820, AT3G01830, AT3G03620, AT3G03770, AT3G04000, NAC046, AT3G04140, WRKY39, IAA16, AT3G04960, RAD9, AT3G01665, AT3G01675, NF-YA2, IMPA-7, AT3G05725, AT3G01765, AT3G01775, AT3G06019, FAF4, AT3G01815, AT3G06130, AT3G06440,
PDK, MYB108, SFR2, RWA2, AT3G06880, AT3G06890, LCR43, AT3G07320, AT3G07710, AT3G07720, AT3G07820, SCPL27, AT3G08636, AT3G08640, AT3G08650, S6K2, AT3G09000, OPS, CCR1, AT3G11420, AT3G11580, AT3G11850, FAD2, FLR1, emb2742,
AT3G13180, AT3G13190, MIR169a, AT3G13510, AT3G02785, AT3G13800, AT3G14060, UBP25, MSL5, SPA3, AT3G15359, AT3G16280, AT3G03285, AT3G03455, AT3G03475, MTO3, AT3G17400, AT3G17940, AT3G17950, AT3G03715, PUB29, AT3G18930, AT3G18940, KRP6, AT3G19274,
AT3G19500, AT3G19508, AT3G03905, NTMC2T5.2, PRP40C, AT3G03935, AT3G22275, WNK2, IAA2, RLP37, SUP, EDA6, AT3G23750, MYB305, AT3G24840, AFH1, AT3G25715, AT3G25716, AT3G25727, AOC1, AOC2, CYP71B20, AT3G05045, ARO4, AT3G26670,
SNM1, MUB4, UMAMIT45, AT3G28220, GATL10, AFP3, AT3G06325, MIR5642a, AT3G41761, AT3G41762, CAF1a, AT3G44261, AT3G44830, AT3G44940, DOF6, PHOT1, AT3G07325, MYB48, TCP14, PYE, AT3G47800, ALDH2B4, EDS1, CYP94B3, AT3G49115,
NAC062, AT3G49540, AT3G49800, AT3G50280, AT3G50350, HR1, AT3G08125, AT3G08130, MIR8167c, BEH1, GATL2, COR413-PM2, RHD4, FER, LTP12, AT3G08205, AT3G51710, ETO1, ATG2, EM1, CAM9, AT3G51950, AT3G08230, AT3G52105, GRF4,
RIP3, RAB8, AT3G53611, PAS1, AT3G54470, SETH3, AT3G08425, AT3G54790, AT3G54800, BZIP49, AT3G57020, AGL16, AT3G08925, AT3G57540, AT3G57780, AT3G57830, SCE1, SPL15, AT3G58690, AT3G58770, GAUT15, AT3G09185, PIL6, AT3G59150, AT3G59440,
AT3G59765, AT3G59940, AT3G60070, AT3G60075, AT3G60080, BGLU16, ATL4, MYB17, AT3G61750, AT3G61755, DAG1, AT3G61950, AT3G61962, CKX6, AT3G63445, MEE44, CCT, iqd17, ECA2, AT4G00905, AT4G01090, UMAMIT31, UMAMIT30, NFU1, AT4G04035,
RSH1, AT4G04085, AT4G02420, IDD12, AT4G04235, AT4G02715, AT4G02725, DFL2, AT4G03410, MIR447c, TPC1, MEE51, AT4G05605, EXO, FBW2, FBH2, AT4G11990, TPPF, scpl20, CLE44, YUC2, RTFL12, AT4G06200, AT4G14620, AT4G06300,
AT4G06305, AT4G06310, AT4G06315, BBX9, AT4G15545, AT4G16447, AT4G16680, AT4G16748, RLM3, AT4G17098, AT4G17360, AT4G17370, HAT1, AT4G17670, TPS5, PYR1, AT4G06960, AT4G20430, AT4G20880, B70, AT4G07015, AT4G21500, APG8A, sks4, AGL19,
AT4G22990, AT4G07110, IQD22, AT4G07245, AT4G07260, AT4G24370, AT4G24380, AGL24, AT4G07385, PSD3, CIL, RPS2, AT4G07535, AT4G26488, UKL4, AR192, AT4G26790, AT4G27240, AT4G27300, AT4G27560, AT4G27565, AT4G27870, AT4G27875, AT4G27880, AT4G27900,
AT4G07975, AT4G28080, AT4G28140, AT4G28330, TRM20, PAP2, PFK1, AT4G29680, AT4G08255, ACA10, AT4G29930, HA2, WRKY32, AT4G30940, AT4G31020, AT4G31030, AT4G31650, MIR156c, AT4G08585, AT4G08595, AT4G31960, SHS1, AT4G32870, GAMMA-VPE, AT4G33130,
AT4G33140, AT4G33565, AT4G33625, EX1, OST1, ABF3, UGT73B3, AT4G08955, KCS16, ADC2, ROC5, AT4G09125, LOG5, STY17, SAUR9, AT4G36520, AT4G37240, CYP81D5, AT4G09525, AT4G09535, AT4G37660, SQE3, AT4G38480, MYB4, AT4G09755,
CYP96A9, AT4G39970, DHS1, LAC8, AIRP2, FER1, AT5G01610, AT5G02025, PCS1, AT5G02435, AT5G02440, Hsp70-2, AT5G02890, AT5G03110, AT5G03700, AT5G05140, RUL1, AT5G05190, AT5G06060, LBD33, DPA4, AT5G06440, AT5G06790, AT5G07580, AT5G07940,
AT5G09850, THO1, AT5G10200, AT5G10290, MES5, AT5G10946, AT5G10970, KNAT4, AT5G11130, AT5G11140, AT5G01855, SHN2, AT5G11420, AT5G11700, AT5G11710, AT5G11900, AT5G12010, AT5G13100, AT5G01955, AT5G13140, AT5G02015, CRN, SMT1, ZIF1, AT5G14120,
MPL1, IMD1, AT5G02175, AT5G02185, AT5G02265, SK13, AT5G14710, AT5G14920, AT5G02355, AT5G02365, AT5G15420, AT5G15430, AT5G16010, AT5G02495, PFA-DSP5, AT5G17847, AT5G17850, AT5G02825, AT5G17980, AT5G18460, AT5G18650, AT5G18840, AT5G19060, AILP1, AT5G19290,
AT5G19440, DIN10, HHP1, SUS1, SCPL34, AT5G23350, AT5G23610, AT5G24165, AT5G25170, AT5G03935, AT5G03955, AT5G25290, tny, DPD1, AT5G27220, AT5G27930, AT5G33370, GUS3, GS2, iqd33, MIR169c, CDF2, AT5G41071, GDPD2, AT5G06145,
GL3, AT5G41620, AT5G06595, AT5G06615, AT5G44590, AT5G44680, NPR3, AT5G46710, AT5G47330, PME5, AT5G47550, AT5G07015, AT5G47635, NF-YB2, AT5G47730, AT5G47740, AT5G47800, BBX8, AT5G48385, DIR1, ATSDI1, AT5G49100, AT5G49110, QS, SDHAF2,
AT5G51110, PABN1, AGL71, AT5G51880, LTI78, MYB82, AT5G52660, AT5G52760, SPDS3, AT5G53220, AT5G07995, AT5G08015, GRF7, AT5G53900, AT5G08195, AT5G54400, AT5G08215, IAMT1, BAM4, AT5G56260, WRKY2, AT5G56460, AT5G56530, AT5G08635, AT5G08655,
AT5G08665, AT5G56880, CKX3, LUT2, AT5G57100, AT5G57330, AT5G57480, AT5G57710, ROS3, PHOT2, LSH5, AT5G08845, PSY1, AT5G58660, COPT1, AT5G59385, AT5G59390, UGT76E1, UGT76E2, AT5G59610, AT5G59740, RIBA3, AT5G08940, ADF3, RIP5,
ARF4, FLA12, AGL8, AT5G61090, MYB28, AT5G61560, AT5G61590, AT5G63120, AT5G63130, AT5G09170, CMPG2, AT5G65030, AT5G09295, AT5G65040, SDH2-3, AT5G09365, AT5G09375, bHLH093, AT5G65910, AT5G66270, AT5G66600, DAR7, AT5G66675, AT5G09735, AT5G66817,
sks17, AT5G67390, ARV1, MIR165a, LEA14, AT1G01540, AT1G02070, AT1G02180, AT1G02190, CER1, HFR1, AT1G02350, CEL2, NET1D, TPR2, AT1G04243, RPS15, AT1G04500, TUA4, CLE20, AT1G05540, AT1G04433, AT1G05835, STO, AT1G06045,
AT1G04443, ADS1, AT1G06100, AT1G04447, ARA-2, AT1G04523, Plsp2A, OFP4, AT1G06923, AT1G07200, AT1G07210, UGT71C3, AT1G07270, AT1G07480, AT1G07485, AT1G04603, AT1G07590, MT1A, MT1C, AT1G07650, ECA4, AT1G07680, KCS3, AT1G08270, AT1G08280,
ACHT4, AT1G08645, AT1G04677, AT1G04683, AT1G04687, AT1G09250, AT1G09460, AT1G09480, AT1G09520, PIF3, AT1G04703, MYB61, AT1G09750, AT1G04753, AT1G04773, AT1G10340, AT1G10586, AT1G10682, AT1G10750, SEX1, FD1, SYP125, MLO2, AT1G11370, XTH8,
AT1G11670, AT1G11700, AT1G11925, AT1G11930, AT1G12330, AT1G12460, AFB3, AT1G04983, AT1G12890, AT1G13195, MIR8166, RTFL17, AT1G05003, AT1G13360, AT1G13390, AT1G05013, GAPC2, AT1G13448, PGL1, AT1G13760, RUS3, WRKY4, AT1G14210, AT1G05093, AT1G14460,
AT1G14470, PER4, AT1G14630, BPC2, PAP3, XTH28, TTA1, AT1G14910, AT1G14970, MBD10, GLYI4, AT1G15420, AT1G15430, AT1G16270, AT1G16310, ASL9, AT1G16750, UBC36, AT1G17090, UBP15, CAT8, GSTU26, PEPC1, AT1G17744, AT1G05337,
ABCG11, RABA6b, NUDT4, AT1G18470, MAML-4, PSP, IBS1, AT1G18720, PnsB4, AT1G18740, MIF3, AT1G05477, AT1G19340, AT1G19373, AT1G19376, AT1G19380, AT1G19460, iqd32, AT1G05533, SYTB, AT1G20500, CAT3, CAT1, AT1G20640, ASG5,
AT1G21090, IGMT3, AT1G21380, AT1G21420, YUC11, AT1G21528, AT1G21738, AT1G21740, AT1G22100, AT1G22520, AT1G22600, AT1G22882, AT1G22890, AT1G05827, JP630, SPDS1, AT1G05857, AT1G24145, AT1G24160, IAR4, AT1G24267, AT1G24270, ZFP7, TLP10, AT1G25390,
AT1G25400, AT1G25422, AT1G25550, TEM1, AT1G25570, SOFL1, AT1G26270, AT1G26610, EXPA10, AT1G26773, AT1G26795, AT1G06037, AT1G06057, SPL10, KLCR3, STZ, SCPL45, DYL1, LCR31, AT1G28390, GRX480, SYP61, AT1G28680, AT1G29140, AT1G29195,
AT1G29270, SAUR68, AT1G06297, AT1G06303, AT1G29980, GA2OX2, AT1G30050, AT1G06313, AT1G06317, ERD4, ABCC12, AT1G30755, AT1G06373, GlcNAc1pUT1, AGO3, AT1G06433, KUF1, AT1G06533, ATS1, AT1G32650, AT1G32860, AT1G06627, AT1G06633, AT1G32920, AT1G33590,
AT1G06867, U1.14p, U4.10, MCT1, AT1G38790, AT1G42980, AT1G45207, AT1G47330, AT1G47610, AT1G48010, CIPK17, DHNAT1, AT1G48405, RACK1B_AT, PEX3, AT1G49032, AT1G07553, AT1G07557, AT1G49520, AT1G49730, PUB26, AT1G50450, PRK5, Y14, AT1G51520,
AT1G51570, AT1G51580, 4CL1, AT1G07773, IAA18, AT1G52000, AT1G53030, AT1G53035, AT1G07873, ERF8, PPC1, AT1G53430, PAE1, AT1G53860, GLIP5, ESP, AT1G54095, AT1G54120, NF-YA5, ABCD2, AT1G54410, AT1G54420, AT1G54740, IDD7, AT1G55360,
LAS, BRL1, AT1G55805, UKL3, SVB, GolS2, AT1G56660, AT1G56680, AT1G56700, ATP-PRT1, AT1G58110, XF1, TPR6, AT1G59865, PEN3, AT1G08297, PG1, AT1G60590, AT1G60900, SNRK2.10, AT1G08443, PPR336, AT1G61880, PTR6, AT1G08497,
STM, AT1G62490, AT1G62500, AT1G63010, AT1G63130, UGE3, AT1G63295, AT1G63720, AT1G63750, AT1G64455, AT1G64700, G-TMT, CBSX6, AT1G65481, AT1G65483, AT1G65900, GAD2, AT1G66880, AT1G66900, SVL2, AT1G08923, AT1G67480, AT1G67530, AT1G08963, AT1G67950,
AT1G68040, AT1G08973, ENDO2, AT1G68330, U4.11p, AT1G68440, AT1G68526, AT1G68570, AT1G68620, AT1G68710, RAV2, RPK1, WRKY57, AT1G69520, MYB105, AT1G69572, AT1G69580, ZFHD1, AT1G69760, NRT1.7, AT1G69900, AT1G69910, AT1G70100, AT1G70200, AT1G09147,
AT1G09153, AT1G70250, AT1G09173, AT1G09177, PGM2, AT1G70944, FAB1C, HIPP20, AT1G71110, AT1G71140, AT1G71691, AT1G71695, AT1G71828, SERK1, AT1G09273, SUC1, VND7, AT1G72141, AT1G72210, PSY1R, AT1G72416, AT1G72420, AT1G09307, JAZ6, CKL2,
HAB1, AT1G09353, AT1G72940, HTH, PEPR1, AT1G73120, AT1G73130, AT1G09377, AT1G73350, MKK9, AT1G09393, AT1G09397, AT1G73620, AT1G73760, AT1G73770, SARD1, AT1G73860, AT1G74010, SS2, AT1G09433, AT1G74300, MIR415, GASA6, PTAC2, AT1G74860,
AT1G09543, AT1G75180, AT1G75190, AT1G09547, AT1G09563, AT1G09567, AT1G75510, AT1G75580, AT1G75810, AT1G75880, CDSP32, AT1G09607, MIR394b, ERD14, AT1G76600, OPR1, TLP1, PRAF1, STP14, AT1G77220, AT1G77400, AT1G77460, AT1G77670, NIA1, AT1G77765,
AT1G09767, TGA7, AT1G77932, AT1G78170, AT1G78265, SNRK2-8, AT1G09803, GSTU20, AT1G09827, TPS1, NADK3, AT1G78720, AT1G78865, UBC35, AT1G79420, AT1G79630, AT1G09907, WRI4, GC5, AT1G79980, AT1G79985, PP2-B11, AT1G80280, AT1G80290, AT1G09967,
AT1G09973, AT1G80500, AT1G80530, AT1G80625, ZFP1, AT2G01210, AT2G01220, AT2G03905, AT2G01680, BPC1, SOS1, AT2G02160, AL6, HB21, AT2G02630, AT2G03040, EXPA15, AT2G03750, AT2G03810, AT2G04675, AT2G05810, AT2G05812, RIPK, OPR3, AT2G07613,
AT2G07676, AT2G07629, AT2G07687, AT2G07634, AT2G07798, AT2G07698, AT2G07667, AT2G07638, AT2G07719, AT2G07775, AT2G05355, AT2G07738, AT2G07795, AT2G07761, AT2G07762, AT2G07763, AT2G07739, AT2G07764, AT2G05695, ABCG5, AGL44, AT2G06415, AT2G15340, KCS9, THY-1,
AT2G16380, BLH7, AT2G16660, AT2G06765, AT2G16750, AT2G16900, AT2G17500, AT2G07005, MCA2, AT2G17880, AT2G07025, RL4, AT2G18560, AT2G18670, TPS11, AT2G07245, NDL3, AT2G19650, OZF1, AT2G19910, PIL5, AT2G20940, AT2G20950, AT2G21120, AT2G21300,
RD2, MEE3, GRP7, AT2G07555, AT2G22426, AT2G22620, AT2G22650, AT2G22660, AT2G22730, SCPL13, AT2G23067, AT2G23680, ASG1, AT2G24195, AT2G24230, AT2G08025, AT2G24360, AT2G24410, AT2G24420, AT2G24550, AT2G24580, AT2G08070, AT2G08075, AT2G25320, AT2G25790,
KT1, PID2, SEH, ATCOAE, AT2G27500, AT2G27580, AT2G27680, AT2G08210, SCPL51, AT2G28140, AT2G08305, WRKY25, ETC2, WRKY21, AT2G31005, AT2G31010, TCP10, AT2G31210, ERF15, AT2G31820, AT2G32000, AT2G32020, OFP16, AT2G32295, CSLB04,
GRP23, MIR407, AT2G32970, ATP3, RLP26, PUP2, AT2G08630, EMB3113, TBL37, AT2G34340, AT2G34620, AT2G34655, NF-YA4, CLE42, AT2G35612, INT3, AT2G35742, PUB23, ABCG34, FBA6, AT2G36570, SWC2, AS1, AT2G08940, LTP2,
PHT1;4, AT2G08985, AT2G39210, AT2G09015, AT2G09020, LOJ, SNZ, AT2G39950, AT2G39980, AT2G09095, AT2G09100, AT2G40250, AT2G40430, MIR319c, CAMBP25, AT2G41082, AT2G41090, AT2G09235, CRK1, AT2G41170, BOP2, AT2G09305, AT2G41710, AT2G41870, AT2G41890,
SPL9, FBH4, AT2G42290, AT2G42300, AT2G42310, AT2G42320, PP2A-3, AT2G42510, TTL3, AT2G09380, RLP29, AT2G42835, AT2G43120, AT2G09450, AT2G43795, AT2G09530, RAB6A, MTACP-1, CKB4, ARAC9, AT2G44730, AT2G44735, AT2G44830, AT2G45120, AFO,
FLA8, GRF9, AGL6, TRM13, AT2G46000, BRM, AT2G46200, SLD2, GBF3, AT2G09730, AT2G46640, AT2G09755, CRK3, NST1, AT2G46780, AT2G46810, NGA1, AT2G09760, AT2G47250, AT2G09845, MIR403, AT2G47480, AT2G47485, MIR164a, ABCC4,
AGP26, AT2G47935, AT3G01270, VDAC1, AT3G01310, AT3G01005, AT3G01360, CFM2, ROXY1, AT3G02010, AT3G02330, AT3G02335, AT3G02340, SAMDC, ZFN1, AT3G02880, UNE7, AT3G03790, SEC, LTL1, AT3G04470, EIN4, RALFL21, SWP, AT3G04855,
WNK1, CYSD1, AT3G05350, RLP30, AT3G05390, AT3G05400, AT3G05545, AT3G05675, AT3G05770, AT3G06410, AT3G01855, A/N-InvC, AT3G06760, MORF3, IBR3, AT3G01965, AT3G01975, AT3G07450, AT3G07460, AT3G07540, COL9, p24beta2, AT3G08030, EXO70H4, AT3G02265,
SCPL49, AT3G10415, SPD1, NAC050, NAC052, ASD1, MIR158a, AT3G10750, AT3G10770, AT3G10780, TBL8, AT3G11760, TBL1, TRFL9, AT3G02605, BRG3, AT3G02625, AT3G12965, ECT5, ABCC3, BRL3, ECT2, Cpn60beta2, PUT4, AT3G13670,
LDL2, AT3G13690, AT3G02775, IDD11, AT3G13820, ATBRXL2, EXO70D3, AT3G14100, AT3G02895, AT3G14220, PME3, AT3G14380, NCED3, GGPS3, AT3G14560, CYP72A7, ROS4, HCF243, SPL5, AT3G15450, AT3G03125, AT3G15518, AT3G15530, AT3G15578, AT3G03155,
AT3G15610, UVR3, AT3G15635, AT3G15650, AT3G15720, AT3G15770, PIFI, FAD5, JR1, MPPalpha, TOC120, AAE7, IAA31, YSL5, AT3G17850, AT3G18020, AT3G18330, BRC1, AT3G03775, VRN1, AT3G19370, AT3G19540, ZF2, BUB3.1, AT3G19850,
AT3G19970, CYP705A21, AT3G20898, AT3G21080, ZML1, AT3G21330, DMP2, UGT84A2, BBX31, AT3G22070, AT3G22072, AT3G22104, CWLP, AT3G22121, AT3G22142, AT3G22410, AT3G22540, HSFA6B, AT3G22970, AT3G23570, RNR2A, AT3G04585, AT3G23650, GAE6, AT3G23910,
BAM1, ING1, AT3G24020, AT3G04695, AT3G24670, CLE41, RIN4, AT3G25510, RGS1, CYP71B22, PIRL2, AT3G26512, AT3G26750, AFB2, AT3G05095, MIR169j, OLEO4, AT3G05305, AT3G28216, CLE25, MYB110, MYB121, AT3G06355, AT3G41979, CHR38,
AT3G43430, AT3G06615, NIT1, AT3G44450, AT3G44820, XTH31, AT3G45093, AT3G45638, ZAT7, AT3G07435, AT3G46540, AT3G46600, SRO4, SUO, AT3G48060, BT2, AT3G48440, AT3G07975, AT3G07985, AT3G48980, PRXCA, iqd21, AT3G49650, AT3G49790, AT3G49796,
AT3G49820, AT3G49950, AT3G49970, AT3G50020, MYB77, AT3G50270, OBP1, CRK, AT3G50780, BCS1, MIR171a, AT3G51660, AT3G51750, CAX3, AT3G51980, AT3G51990, SEX4, AT3G52285, IQD3, AT3G52330, SPP2, FLA15, PUB22, AT3G52740, AT3G53360,
AT3G08350, AT3G53950, PTR1, AT3G54390, HRGP1, PIP2;5, ABCG19, PBL1, SCL30, AGF2, U5.1*, AT3G55890, SZF1, AT3G56060, AT3G56370, HIT3, AT3G56810, AT3G08835, AT3G57070, VLN3, AT3G57420, AT3G57450, AT3G57490, AT3G57500, AT3G08965,
AT3G57880, AT3G57980, SINAT2, TTL4, TRM7, AT3G58795, PAR2, AT3G59068, AT3G59340, AT3G59350, AT3G59580, AT3G09355, AT3G60110, UCC3, AT3G60290, AT3G60320, AT3G09365, SHOT1, AT3G60580, ZPR2, PP2-A13, HDG1, SLD1, AT3G09675, AT3G61670,
AT3G62110, AT3G62270, AT3G62735, BGLU7, TIR1, AT3G62990, EDL3, AT3G63070, AT3G09935, AT3G63215, AT3G63210, AT3G63340, AT-HSFA7B, BB, EDA34, YAB3, AT4G00200, TRM15, ATMYC1, AT4G00870, AT4G00872, AT4G00893, AT4G00895, AT4G00955, WRKY22,
AT4G01460, NGA4, SYP42, AT4G02200, AT4G04075, AT4G02650, SULTR3;2, AOP3, AOP1, RBP-DR1, PUX4, AT4G04690, AT4G05071, AT4G05380, KNAT1, AT4G09035, AT4G09160, AT4G09890, AT4G09965, AT4G09970, AT4G10390, AT4G10930, AT4G11211, AT4G11450, AT-HSFB2B,
AT4G11670, AT4G11680, AT4G11690, CYP706A5, AT4G13505, AT4G13600, SBP1, bHLH104, ELIP2, AT4G14720, AT4G14730, AT4G14740, TCX2, AT4G14930, AT4G14990, AT4G15450, UGT84A3, AT4G06390, AT4G16545, AT4G16750, AT4G16970, AT4G16980, AT4G16983, AT4G17565, MIR160b,
AT4G17810, AT4G17850, IP5PII, AT4G18110, WRKY28, AT4G19110, AT4G19180, AT4G19380, AT4G06880, MIR168a, AT4G19830, PP2-A1, KUP9, BAM3, AT4G20860, RK3, AT4G07025, NRT1.8, AT4G21903, AT4G21910, KT2/3, ORP2A, AT4G22790, CRK11, CRK12,
AT4G23440, AT4G23530, CHX17, UGE2, AT4G07200, TRE1, AT4G07215, AT4G07230, AT4G07235, AT4G07240, GRF8, RBP31, TPD1, ATGP4, AT4G25260, AT4G25280, AT4G25690, QC, PUM6, AT4G25885, PEP, AT4G26130, AT4G26255, AT4G07655, AT4G26480,
AT4G26483, SHV3, MAP65-2, AT4G26770, AT4G26950, AT4G07805, AT4G27450, AT4G07845, PPI1, AT4G07855, AT4G07865, AT4G27510, AT4G27720, AT4G07905, BGLU9, AT4G27840, AT4G27845, CRF4, AT4G28085, DGK6, ULT1, AT4G28240, HAE, AT4G28703, AT4G29090,
AT4G08065, PFN2, AT4G29610, AT4G29780, VEL1, XTH24, AT4G30400, AT4G30410, AT4G30490, AT4G30500, QWRF8, WRKY11, CSLC5, BAT1, AT4G08615, AT4G08625, AT4G08635, HSL1, AT4G32020, AT4G08665, AT4G32272, SD2-5, PERK14, AT4G32750, AT4G32760,
AT4G32930, AT4G33040, EDA39, AT4G33080, AT4G33160, XI-I, BAK1, AT4G33440, AT4G33735, AT4G33740, AT4G33830, AT4G33840, AT4G33985, AT4G34480, BLH6, GATA3, ASE2, AT4G34750, AT4G09025, AT4G34760, AT4G09055, AT4G34770, PIP3, AT4G09115, AT4G35270,
DAZ2, GLUR2, WOX13, AT4G09185, AT4G09195, DAW1, CST, CYCB2;2, PLDDELTA, AT4G36000, AT4G36230, AT4G09275, AT4G09295, AT4G09305, AT4G36370, AT4G09315, AT4G09325, AT4G36470, PMT6, AT4G36770, AT4G36840, AP2, AT4G37100, MEE69, AT4G37235,
AT4G37250, AT4G09495, AT4G37445, AT4G37550, AT4G09555, NAGS2, HHP4, AT4G09675, EDA40, AGL21, AT4G38310, HHP5, EXLA2, AT4G38401, AT4G38405, AT4G38410, AT4G38545, AT4G38550, PIS2, FP6, AT4G09725, GRP2, AT4G38840, SAUR15, AT4G38950,
BBX19, GH9B18, AT4G39170, AT4G39195, CESA2, AT4G39360, AT4G39470, CYP96A12, AT4G39900, AT4G40063, AT4G40065, AT4G40070, AT5G01030, AT5G01170, mSFC1, AT5G01365, AT5G00785, AT5G01880, AT5G01881, SIS, AT5G00850, AT5G03285, AT5G03330, ATMDAR2, SBE2.2,
PTL, HB51, AT5G04030, SDP1, GYRB2, GLU1, ACA3, PKS4, MIR172b, AT5G04390, AT5G04520, AT5G00970, KCS19, AT5G04550, CYP77A4, AT5G04760, SUVH1, AT5G05085, CEV1, AT5G05180, AT5G05230, AT5G05300, AT5G05310, PYL5, AT5G05480,
SYN1, UGT76C1, MYB33, NF-YA10, AT5G06560, GIS2, AT5G06660, OBF5, AT5G01275, AT5G01375, IQD24, AT5G07380, AT5G01415, AT5G07670, AT5G07710, AT5G07770, GUS2, AT5G01585, MIR166d, AT5G08770, AT5G08780, AT5G09445, DIC3, AT5G09480, AT5G09876,
PROPEP4, PROPEP5, AT5G10020, MIPS3, AT5G10310, AT5G10740, AT5G10745, AT5G11360, AT5G11370, GulLO3, TINY2, AGP15, AT5G11930, AT5G01925, AT5G12043, AT5G12050, AT5G01965, AT5G01995, SFC, AT5G13310, AT5G02085, PBS3, Rap2.6L, AT5G13360, AT5G13400,
AT5G13590, AT5G13760, AT5G13770, AT5G02135, KNU, AT5G14110, AT5G02155, AT5G14210, AT5G14360, AT5G14370, RGLG2, NAC085, AT5G14495, AT5G14550, AT5G14560, MIR398c, CA2, AT5G14790, AT5G15050, AT5G02345, AT5G15220, AT5G02375, AT5G02395, DND1, AT5G15780,
SEP1, PCME, AT5G15950, AT5G02485, AT5G16070, CXE17, AT5G16230, KAN, AT5G17040, AT5G17070, AT5G17460, CBR, VDD, AT5G18005, AT5G18590, AT5G02955, AT5G02985, AT5G03005, AT5G19100, FAF3, HBP5, SPX1, SPS1F, AT5G20670, AT5G20700,
AT5G20740, AT5G03295, AT5G21080, AT5G21090, AT5G21105, AT5G22090, AT5G22430, AT5G22460, AT5G22505, AT5G22580, AT5G22620, YSL2, AT5G03755, AT5G24570, AT5G24575, AT5G03785, AT5G03815, LSU4, AT5G24990, AT5G25030, AT5G25040, CYP71B13, EBF2, AT5G25580, GA3,
MYB86, SK 11, AT5G04345, TPR3, GID1C, CNI1, AT5G04685, AT5G04865, AT5G35180, AT5G05255, AT5G35698, AT5G36960, AT5G37610, NIP4;1, AT5G38210, PERK8, AT5G38610, AT5G38895, AT5G38980, AT5G38990, AT5G39010, AT5G39020, AT5G39080, AT5G39250, AT5G39970,
AT5G40540, AT5G41050, AT5G41060, AT5G41110, AT5G41660, AT5G41690, UBC8, ABIL4, AT5G42092, AT5G42210, AOS, AT5G43570, ATAUX2-11, AT5G43830, AT5G06545, FLS6, HOT5, AT5G44063, AT5G44065, AT5G44530, AT5G44566, AT5G44569, AT5G44570, AT5G44575, GSO2,
AT5G44910, AT5G45280, CYP707A3, AT5G45670, AT5G45950, AT5G45960, AT5G06785, KAT1, FLS2, NAC096, AGD9, AT5G46770, AT5G46850, AT5G06935, AT5G47060, AT5G06985, HAT2, AT5G47610, AT5G07025, AT5G48020, AT5G48360, AT5G48500, AT5G48790, AT5G48800, HCT,
AT5G49120, MYB111, AT5G49470, AT5G49690, AT5G49700, GH9A1, AT5G50010, AT5G50360, AT5G50361, MIR405b, AT5G50740, AT5G51190, ATTPPA, AT5G07795, SBT1.3, TRM24, HDG7, CYP715A1, AT5G52430, HCF106, AT5G52450, SCL8, AT5G07925, AT5G53020, AT5G53030,
AT5G07975, PMEPCRF, AT5G53420, YSL3, CB5-E, AT5G53880, MRE11, ATM2, THI1, MAPKKK15, AT5G55830, AT5G55860, OLI2, AT5G08445, AT5G56220, AT5G08465, AT5G08475, AT5G08495, AT5G08515, AT5G08525, AT5G08575, PUM12, AT5G08585, OXS3, AT5G56790,
AT5G56980, AT5G57040, ABI2, AT5G57123, AT5G57210, VIN3, AIL5, XTH25, AT5G57570, AT5G08725, CIPK21, AT5G57640, AT5G57720, AT5G57785, AT5G58530, AT5G58610, PLC4, ROC7, AT5G58784, AT5G58787, AT5G58930, CRCK1, TRP1, AT5G59450, RHL41,
AT5G08935, AT5G59840, MIR391, AT5G08960, AT5G60630, AT5G60680, AT5G60710, BASL, RLK1, TCP5, AT5G61120, TOC1, AT5G61412, U2.7, LFY, BON1, MIR399c, AGL42, CDF1, AT5G62560, AT5G62610, AT5G62620, TUB3, RAC10, AT5G09090,
ARR6, HCA2, AT5G09125, AT5G09130, EMB2759, AT5G63135, PAP29, AT5G63180, AT5G63640, MUM2, SAL2, TBL14, AT5G64030, AT5G64550, XYL4, WRKY51, ABCF5, DPE1, PROPEP3, ACX2, AT5G65120, AT5G09305, AT5G65340, AT5G65575, AT5G09425,
IAA9, ACR1, AT5G09545, AT5G09555, MLO10, ARO2, DIM1B, AT5G66560, AT5G66580, DAR3, AT5G09785, SNRK2.3, AT5G67000, ALC, AT5G67350, NPY3, rpl16, ATMG00230, nad6, ATMG00280, ATMG00940, ATMG01120, ATMG01130, ATMG01230, ATMG01280,
ATMG01330

Transcription factor: AP1 (K-box region and MADS-box transcription factor family protein)
